microRNA set: inflammatory response to antigenic stimulus (GO:0002437)
Species: Mus musculus
Database: miEAA, GO Annotations indirect mature

microRNAs (77):
- mmu-miR-367-3p
- mmu-miR-1936
- mmu-miR-3087-3p
- mmu-miR-669i
- mmu-miR-466n-3p
- mmu-miR-34c-5p
- mmu-miR-125b-5p
- mmu-miR-344c-3p
- mmu-miR-381-3p
- mmu-miR-9-5p
- mmu-miR-141-3p
- mmu-miR-741-3p
- mmu-miR-466m-3p
- mmu-miR-125a-5p
- mmu-miR-290a-5p
- mmu-miR-466c-3p
- mmu-miR-3073a-3p
- mmu-miR-466b-5p
- mmu-miR-466d-3p
- mmu-miR-146b-5p
- mmu-miR-25-3p
- mmu-miR-298-5p
- mmu-miR-19b-3p
- mmu-miR-5101
- mmu-miR-670-5p
- mmu-miR-669m-3p
- mmu-miR-3064-5p
- mmu-miR-669k-3p
- mmu-miR-669j
- mmu-miR-466a-3p
- mmu-miR-363-3p
- mmu-miR-344-3p
- mmu-miR-1199-5p
- mmu-miR-1197-3p
- mmu-miR-448-3p
- mmu-miR-149-5p
- mmu-miR-1929-5p
- mmu-miR-133a-5p
- mmu-miR-3470a
- mmu-miR-34a-5p
- mmu-miR-467g
- mmu-miR-3089-5p
- mmu-miR-1195
- mmu-miR-466e-3p
- mmu-miR-292a-5p
- mmu-miR-146a-5p
- mmu-miR-34a-3p
- mmu-miR-351-5p
- mmu-miR-466c-5p
- mmu-miR-297b-3p
- mmu-miR-3085-3p
- mmu-miR-92b-3p
- mmu-miR-200a-3p
- mmu-miR-466p-3p
- mmu-miR-539-3p
- mmu-miR-380-3p
- mmu-miR-210-3p
- mmu-miR-669f-3p
- mmu-miR-153-3p
- mmu-miR-1b-5p
- mmu-miR-1958
- mmu-miR-709
- mmu-miR-466o-5p
- mmu-miR-139-5p
- mmu-miR-134-5p
- mmu-miR-1896
- mmu-miR-669h-3p
- mmu-miR-155-5p
- mmu-miR-466l-3p
- mmu-miR-466o-3p
- mmu-miR-223-3p
- mmu-miR-34b-5p
- mmu-miR-92a-3p
- mmu-miR-32-5p
- mmu-miR-297a-5p
- mmu-miR-466b-3p
- mmu-miR-146a-3p
